detection of hypoxic conditions in blood by carotid body chemoreceptor signaling
Sus scrofa, Gene Ontology annotations

The process in which information about a lack of oxygen are received and are converted to a molecular signal by chemoreceptors in the carotid bodies.

Identifier: GO:0003029
Synonyms: detection of hypoxic conditions in blood by carotid body chemoreceptor signalling
Parent terms: is a detection of hypoxic conditions in blood by chemoreceptor signaling; part of regulation of systemic arterial blood pressure by carotid body chemoreceptor signaling
Aspect: biological process
Evidence codes: IEA electronic annotation

Genes annotated directly (1):
- KCNK3 (potassium two pore domain channel subfamily K member 3): involved in, IEA
